microRNA set: phosphatidylserine decarboxylase activity (GO:0004609)
Species: Mus musculus
Database: miEAA, GO Annotations indirect mature

microRNAs (2):
mmu-miR-181a-5p, mmu-miR-340-5p
